# ERCC2 (ERCC excision repair 2, TFIIH core complex helicase subunit)

Organism: Homo sapiens
Source: TransmiR v3, ChIP-seq

Level 1: binding at a predicted promoter (8):
hsa-mir-10396a, hsa-mir-12136, hsa-mir-3198-2, hsa-mir-3648-2, hsa-mir-4796, hsa-mir-5087, hsa-mir-568, hsa-mir-6724-3

Level 2: binding at a promoter supported by high-throughput data (4):
hsa-mir-1248, hsa-mir-4666a, hsa-mir-554, hsa-mir-612
